Organism: Rattus norvegicus
Source: Rat Genome Database disease ontology annotations
Evidence codes: ISO sequence orthology

Genes annotated directly (1):
- Gnptab: ISO from OMIM; ISO from ClinVar PMID:15633164

Disease: mucolipidosis III alpha/beta
A mucolipidosis that has material basis in mutation in the gene encoding the alpha/beta-subunits precursor gene of GLcNAc-phosphotransferase.
Identifier: DOID:0080071
Synonyms: ML III; ML IIIA; ML III alpha/beta; mucolipidosis III; mucolipidosis IIIA; mucolipidosis type 3 A
Parent terms: is a autosomal recessive disease; is a mucolipidosis; is a glycoproteinosis
